GO term: positive regulation of embryonic development
Species: Canis lupus familiaris
Database: Gene Ontology annotations
Description: Any process that activates or increases the frequency, rate or extent of embryonic development.
Identifier: GO:0040019
Synonyms: up regulation of embryonic development; up-regulation of embryonic development; upregulation of embryonic development
Parent terms: is a regulation of embryonic development; is a positive regulation of developmental process; is a positive regulation of multicellular organismal process
Regulates: positively regulates embryo development
Child terms with annotated genes: positive regulation of dermatome development (2); positive regulation of gastrulation (2)
Aspect: biological process
Evidence codes: IBA biological aspect of ancestor; IEA electronic annotation

Genes annotated directly (4):
- B4GALT5 (beta-1,4-galactosyltransferase 5): involved in, IEA
- LHX1 (LIM homeobox 1): involved in, IEA
- NR2C2 (nuclear receptor subfamily 2 group C member 2): involved in, IBA
- RBM19 (RNA binding motif protein 19): involved in, IEA

Further genes annotated to more specific terms (3):
OSR1 WNT1 WNT3A
